# THNSL1

Organism: Homo sapiens
Source: Enrichr library BioPlex 2017
Set type: proteins that physically interact with the named protein or belong to its complex
Resource: http://bioplex.hms.harvard.edu/

Genes (16):
- CCDC74B (coiled-coil domain containing 74B)
- FOXD4L6 (forkhead box D4 like 6)
- FXYD1 (FXYD domain containing ion transport regulator 1)
- GPX7 (glutathione peroxidase 7)
- MGME1 (mitochondrial genome maintenance exonuclease 1)
- SIX2 (SIX homeobox 2)
- SPATA24 (spermatogenesis associated 24)
- TAFA3 (TAFA chemokine like family member 3)
- TGIF2LY (TGFB induced factor homeobox 2 like Y-linked)
- TMEFF1 (transmembrane protein with EGF like and two follistatin like domains 1)
- TRMT2A (tRNA methyltransferase 2A)
- TULP3 (TUB like protein 3)
- UTP11 (UTP11 small subunit processome component)
- YBEY (ybeY metalloendoribonuclease)
- ZNF263 (zinc finger protein 263)
- ZNF414 (zinc finger protein 414)
